epithelial basement membrane dystrophy
Homo sapiens, GenCC gene-disease validity submissions

Identifier: MONDO:0007375

Genes (1):
- TGFBI (transforming growth factor beta induced): supportive (autosomal dominant, Orphanet) PMID:16652336
